Nonsyndromic hereditary sensorineural hearing loss
Homo sapiens, Enrichr library Rare Diseases AutoRIF Gene Lists

Set type: genes associated with a disease
Resource: https://amp.pharm.mssm.edu/geneshot/

Genes (87):
- ABR (ABR activator of RhoGEF and GTPase)
- SOX10 (SRY-box transcription factor 10)
- DMD (dystrophin)
- BID (BH3 interacting domain death agonist)
- SPARC (secreted protein acidic and cysteine rich)
- POU3F4 (POU class 3 homeobox 4)
- MYH9 (myosin heavy chain 9)
- JAK1 (Janus kinase 1)
- HNF4A (hepatocyte nuclear factor 4 alpha)
- IFNLR1 (interferon lambda receptor 1)
- STAT3 (signal transducer and activator of transcription 3)
- EYA4 (EYA transcriptional coactivator and phosphatase 4)
- CLDN14 (claudin 14)
- TJP2 (tight junction protein 2)
- MITF (melanocyte inducing transcription factor)
- SLC26A4 (solute carrier family 26 member 4)
- NODAL (nodal growth differentiation factor)
- OTOF (otoferlin)
- REN (renin)
- PCDH15 (protocadherin related 15)
- SIX1 (SIX homeobox 1)
- ARHGDIA (Rho GDP dissociation inhibitor alpha)
- DIAPH1 (diaphanous related formin 1)
- KCNQ4 (potassium voltage-gated channel subfamily Q member 4)
- ATP2B1 (ATPase plasma membrane Ca2+ transporting 1)
- BDP1 (BDP1 general transcription factor IIIB subunit)
- VIP (vasoactive intestinal peptide)
- TECTA (tectorin alpha)
- KIT (KIT proto-oncogene, receptor tyrosine kinase)
- P4HB (prolyl 4-hydroxylase subunit beta)
- GJB3 (gap junction protein beta 3)
- MT-CO1 (mitochondrially encoded cytochrome c oxidase I)
- COCH (cochlin)
- TCF3 (transcription factor 3)
- GIPC3 (GIPC PDZ domain containing family member 3)
- MYO6 (myosin VI)
- GRIN2C (glutamate ionotropic receptor NMDA type subunit 2C)
- COL11A2 (collagen type XI alpha 2 chain)
- FGFR3 (fibroblast growth factor receptor 3)
- GJB6 (gap junction protein beta 6)
- TGFB1 (transforming growth factor beta 1)
- LRP5 (LDL receptor related protein 5)
- DSPP (dentin sialophosphoprotein)
- USH2A (usherin)
- OTOA (otoancorin)
- MYO15A (myosin XVA)
- NOG (noggin)
- UCN (urocortin)
- FGF12 (fibroblast growth factor 12)
- MAPK1 (mitogen-activated protein kinase 1)
- LRTOMT (leucine rich transmembrane and O-methyltransferase domain containing)
- SLC26A5 (solute carrier family 26 member 5)
- STAT5B (signal transducer and activator of transcription 5B)
- KCNQ1 (potassium voltage-gated channel subfamily Q member 1)
- MAPK3 (mitogen-activated protein kinase 3)
- WFS1 (wolframin ER transmembrane glycoprotein)
- USH1C (USH1 protein network component harmonin)
- ACTG1 (actin gamma 1)
- TMPRSS3 (transmembrane serine protease 3)
- KCNJ10 (potassium inwardly rectifying channel subfamily J member 10)
- UBE3B (ubiquitin protein ligase E3B)
- CDH23 (cadherin related 23)
- PNPT1 (polyribonucleotide nucleotidyltransferase 1)
- CDKN1B (cyclin dependent kinase inhibitor 1B)
- HRC (histidine rich calcium binding protein)
- CAV2 (caveolin 2)
- GPI (glucose-6-phosphate isomerase)
- TMC1 (transmembrane channel like 1)
- GJA1 (gap junction protein alpha 1)
- CDC42 (cell division cycle 42)
- ZNF57 (zinc finger protein 57)
- HOMER2 (homer scaffold protein 2)
- COL4A5 (collagen type IV alpha 5 chain)
- OTOGL (otogelin like)
- COL4A6 (collagen type IV alpha 6 chain)
- GJE1 (gap junction protein epsilon 1)
- GJB2 (gap junction protein beta 2)
- GSDME (gasdermin E)
- ATP2A2 (ATPase sarcoplasmic/endoplasmic reticulum Ca2+ transporting 2)
- COIL (coilin)
- MYO3A (myosin IIIA)
- P2RX2 (purinergic receptor P2X 2)
- MYO7A (myosin VIIA)
- SMPX (small muscle protein X-linked)
- STRC (stereocilin)
- POU4F3 (POU class 4 homeobox 3)
- CLDN16 (claudin 16)
